Organism: Homo sapiens
Source: Harmonizome dataset CTD Gene-Chemical Interactions
Set type: chemical
Association: gene-chemical associations by manual literature curation
Measurement: association by literature curation

Genes (11):
- ADH5 (alcohol dehydrogenase 5 (class III), chi polypeptide)
- CXCL8 (C-X-C motif chemokine ligand 8)
- CYP2C9 (cytochrome P450 family 2 subfamily C member 9)
- CYP2E1 (cytochrome P450 family 2 subfamily E member 1)
- CYP4A11 (cytochrome P450 family 4 subfamily A member 11)
- CYP4B1 (cytochrome P450 family 4 subfamily B member 1)
- CYP4Z1 (cytochrome P450 family 4 subfamily Z member 1)
- NOD2 (nucleotide binding oligomerization domain containing 2)
- PPARA (peroxisome proliferator activated receptor alpha)
- RELA (RELA proto-oncogene, NF-kB subunit)
- UGT1A3 (UDP glucuronosyltransferase family 1 member A3)

Gene list: lauric acid
A straight-chain, twelve-carbon medium-chain saturated fatty acid with strong bactericidal properties; the main fatty acid in coconut oil and palm kernel oil. (Chemical Entities of Biological Interest Ontology, CHEBI_30805)
Link: http://ctdbase.org/detail.go?type=chem&acc=C030358
